GM2 gangliosidosis, AB variant
Rattus norvegicus, Alliance of Genome Resources disease annotations

A GM2 gangliosidosis that is characterized by normal hexosaminidase A (HEXA) and hexosaminidase B (HEXB) but the inability to form a functional GM2 activator complex.

Identifier: DOID:4795
Synonyms: Activator Deficiency GM2 Gangliosidosis; Activator Deficient Tay Sachs Disease; Activator-Deficient Tay-Sachs Diseases; Gangliosidosis GM2, Type AB; GM2 Activator Deficiencies; GM2 activator deficiency
Parent terms: is a Tay-Sachs disease
Evidence codes: IEA electronic annotation

Associated genes (1):
- Gm2a (ganglioside GM2 activator): implicated via orthology, IEA based on GM2A (Hsa), Gm2a (Mmu)
